mitotic spindle assembly
Xenopus laevis, Gene Ontology annotations

Mitotic bipolar spindle assembly begins with spindle microtubule nucleation from the separated spindle pole body, includes spindle elongation during prometaphase, and is complete when all kinetochores are stably attached the spindle, and the spindle assembly checkpoint is satisfied.

Identifier: GO:0090307
Synonyms: spindle assembly involved in mitosis
Parent terms: is a mitotic spindle organization; is a spindle assembly; part of mitotic sister chromatid segregation
Child terms with annotated genes: mitotic spindle midzone assembly (2)
Aspect: biological process
Evidence codes: IDA direct assay; IEA electronic annotation; IMP mutant phenotype; ISS sequence or structural similarity

Genes annotated directly (5):
- aurka.S (aurora kinase A S homeolog): acts upstream of or within, ISS
- znf207.S (zinc finger protein 207 S homeolog): acts upstream of or within, IDA PMID:26388440
- aurka.L (aurora kinase A L homeolog): acts upstream of or within, IMP PMID:9454730
- spice1.L (spindle and centriole associated protein 1 L homeolog): acts upstream of or within, IEA
- bccip.L (BRCA2 and CDKN1A interacting protein L homeolog): acts upstream of or within, ISS

Further genes annotated to more specific terms (2):
aurkb.L, aurkb.S
